# vascular neoplasm

Organism: Homo sapiens
Source: Harmonizome dataset HPO Gene-Disease Associations
Set type: phenotype
Association: gene-phenotype associations by mapping disease genes to disease phenotypes
Measurement: association by data aggregation

A benign or malignant neoplasm (tumour) originating in the vascular system. (Human Phenotype Ontology, HP_0100742)

Genes (50):
ACVRL1, AKT1, ASXL1, BRAF, CREBBP, CTSA, DHCR7, DPM1, EIF2AK4, ENG, ESCO2, FGFR2, FGFR3, FLT4, GDF2, GLI3, GNAQ, GNPTAB, GPC6, HOXD13, HRAS, IDH1, IDH2, KDR, KIF1B,
KLLN, KRAS, MAMLD1, MGAT2, MTM1, NDP, NOTCH1, OFD1, PIK3CA, PTEN, PTH1R, RASA1, RECQL4, RET, SDHB, SDHC, SDHD, SEC23A, SETBP1, SLC26A2, SMAD4, SRD5A3, TSC1, TSC2, VHL

Link: http://compbio.charite.de/hpoweb/showterm?id=HP:0100742
